Organism: Homo sapiens
Source: Harmonizome dataset HPO Gene-Disease Associations
Set type: phenotype
Association: gene-phenotype associations by mapping disease genes to disease phenotypes
Measurement: association by data aggregation

Genes (7):
AHI1, CEP290, CSPP1, INPP5E, NPHP1, TMEM216, TMEM67

Gene set: abnormality of the brainstem white matter
An anomaly of the white matter of brainstem. (Human Phenotype Ontology, HP_0012501)
Link: http://compbio.charite.de/hpoweb/showterm?id=HP:0012501
